# sclerocornea

Organism: Rattus norvegicus
Source: Rat Genome Database disease ontology annotations
Evidence codes: ISS sequence or structural similarity

A corneal disease in which the cornea blends with sclera, resulting in clouding of the cornea.

Genes annotated directly (1):
- Rad54l (RAD54 like): ISS from MouseDO

Further genes annotated to more specific terms (33):
Adamts17, Arhgap35, B3glct, Bcor, Bmp4, Caprin2, Col4a1, Cyp1b1, Dab1, Ephb2, Eya1, Fat1, Fat4, Foxc1, Foxe3, Gja8, Ift140, Itpr1, Mug6, Myoc, Oca2, Pax6, Pitrm1, Pitx2, Pitx3,
Prpf8, Ptch1, Pxdn, Rarg, Rbp4, Ryr1, Tsc1, Vsx1

Identifier: DOID:0060252
Synonyms: isolated congenital sclerocornea
Parent terms: is a corneal disease
Child terms with annotated genes: anterior segment dysgenesis (33)
